Set: FGFR2
Organism: Homo sapiens
Source: Harmonizome dataset PhosphoSitePlus Substrates of Kinases
Set type: kinase
Association: substrate-kinase associations from low-throughput or high-throughput phosphoproteomics data
Measurement: association by data aggregation
fibroblast growth factor receptor 2. The protein encoded by this gene is a member of the fibroblast growth factor receptor family, where amino acid sequence is highly conserved between members and throughout evolution. FGFR family members differ from one another in their ligand affinities and tissue distribution. A full-length representative protein consists of an extracellular region, composed of three immunoglobulin-like domains, a single hydrophobic membrane-spanning segment and a cytoplasmic tyrosine kinase domain. The extracellular portion of the protein interacts with fibroblast growth factors, setting in motion a cascade of downstream signals, ultimately influencing mitogenesis and differentiation. This particular family member is a high-affinity receptor for acidic, basic and/or keratinocyte growth factor, depending on the isoform. Mutations in this gene are associated with Crouzon syndrome, Pfeiffer syndrome, Craniosynostosis, Apert syndrome, Jackson-Weiss syndrome, Beare-Stevenson cutis gyrata syndrome, Saethre-Chotzen syndrome, and syndromic craniosynostosis. Multiple alternatively spliced transcript variants encoding different isoforms have been noted for this gene. [provided by RefSeq, Jan 2009] (NCBI Entrez Gene Database, 2263)
Link: http://www.ncbi.nlm.nih.gov/gene/2263

Genes (3):
PTEN CTNNB1 FGFR2
